Kinase: ROCK1 (Rho associated coiled-coil containing protein kinase 1)
Species: Homo sapiens
Database: KEA3, HIPPIE library
Content: binding partners from HIPPIE

Interacting proteins (71):
- HGS (hepatocyte growth factor-regulated tyrosine kinase substrate)
- PTK2 (protein tyrosine kinase 2)
- CASP3 (caspase 3)
- IRS1 (insulin receptor substrate 1)
- PIP4K2C (phosphatidylinositol-5-phosphate 4-kinase type 2 gamma)
- IKBKB (inhibitor of nuclear factor kappa B kinase subunit beta)
- LMO2 (LIM domain only 2)
- NEB (nebulin)
- XRCC5 (X-ray repair cross complementing 5)
- SLC9A1 (solute carrier family 9 member A1)
- MED23 (mediator complex subunit 23)
- RHOC (ras homolog family member C)
- NUCLEOLIN (nucleolin multifunctional protein)
- UBE2M (ubiquitin conjugating enzyme E2 M)
- ANKFY1 (ankyrin repeat and FYVE domain containing 1)
- IL20RA (interleukin 20 receptor subunit alpha)
- GAB1 (GRB2 associated binding protein 1)
- PPP1R12A (protein phosphatase 1 regulatory subunit 12A)
- TNS2 (tensin 2)
- PPP1CA (protein phosphatase 1 catalytic subunit alpha)
- UBE2T (ubiquitin conjugating enzyme E2 T)
- ADD2 (adducin 2)
- POLR3C (RNA polymerase III subunit C)
- MYBPH (myosin binding protein H)
- NXF1 (nuclear RNA export factor 1)
- CDKN3 (cyclin dependent kinase inhibitor 3)
- ITSN2 (intersectin 2)
- CASP7 (caspase 7)
- PDK1 (pyruvate dehydrogenase kinase 1)
- ROCK2 (Rho associated coiled-coil containing protein kinase 2)
- MSN (moesin)
- MYH9 (myosin heavy chain 9)
- ARRB1 (arrestin beta 1)
- NOS3 (nitric oxide synthase 3)
- CDC25A (cell division cycle 25A)
- PPP1CB (protein phosphatase 1 catalytic subunit beta)
- DES (desmin)
- LIMK2 (LIM domain kinase 2)
- ADD1 (adducin 1)
- SMAD2 (SMAD family member 2)
- AKT2 (AKT serine/threonine kinase 2)
- ROCK1 (Rho associated coiled-coil containing protein kinase 1)
- CDK15 (cyclin dependent kinase 15)
- GFAP (glial fibrillary acidic protein)
- NEIL3 (nei like DNA glycosylase 3)
- MAGEB4 (MAGE family member B4)
- FAM124A (family with sequence similarity 124 member A)
- RDX (radixin)
- DPYSL2 (dihydropyrimidinase like 2)
- RND3 (Rho family GTPase 3)
- TSG101 (tumor susceptibility 101)
- LIMK1 (LIM domain kinase 1)
- VIM (vimentin)
- PIP4K2A (phosphatidylinositol-5-phosphate 4-kinase type 2 alpha)
- CYLD (CYLD lysine 63 deubiquitinase)
- EZR (ezrin)
- PPP1CC (protein phosphatase 1 catalytic subunit gamma)
- CDC34 (cell division cycle 34, ubiquitin conjugating enzyme)
- NOTCH1 (notch receptor 1)
- CFL1 (cofilin 1)
- MON2 (MON2 regulator of endosome-to-Golgi trafficking)
- ARHGAP24 (Rho GTPase activating protein 24)
- CRMP1 (collapsin response mediator protein 1)
- PFN2 (profilin 2)
- HSP90AB1 (heat shock protein 90 alpha family class B member 1)
- RHOA (ras homolog family member A)
- PPP1R12B (protein phosphatase 1 regulatory subunit 12B)
- HNRNPA1 (heterogeneous nuclear ribonucleoprotein A1)
- FRMD5 (FERM domain containing 5)
- LAMP1 (lysosome associated membrane protein 1)
- NTRK1 (neurotrophic receptor tyrosine kinase 1)
